Gene list: RAB-11 recycling endosome localization variant WBPhenotype:0002107
Species: Caenorhabditis elegans
Database: WormEnrichr library RNAi Phenotypes WormBase 2018
Set type: genes associated with a phenotype

Genes (245):
F17E9.3, arp-1, dyrb-1, hpo-11, nud-2, his-67, paa-1, tnt-2, tbb-2, unc-32, toe-1, mec-12, nud-1, his-68, F54B11.11, rmd-6, his-61, his-20, mdt-10, algn-13, snr-4, wdr-62, syf-1, F36H12.9, cchl-1,
mec-7, arp-11, mrpl-11, sec-24.2, rho-1, his-52, T23B3.8, fat-7, smgl-1, alh-6, atp-1, T05H4.4, his-26, tom-1, cct-7, tufm-2, vars-1, R53.4, uso-1, his-15, tba-2, etr-1, his-22, his-30, rpn-8,
his-50, mrpl-4, lis-1, F49C12.12, rab-10, Y17G7B.18, try-3, rpl-3, lpin-1, aps-1, rpl-35A, vps-20, atp-3, his-66, Y49E10.21, his-65, M117.3, nstp-2, vps-32.1, eif-3.G, vha-6, his-48, vha-13, syx-5, let-805,
his-9, phy-2, mdmh-35, his-49, his-54, snr-1, his-46, F47B10.9, unc-116, rpt-6, his-2, arf-5, rpl-5, vps-24, dylt-1, dnc-2, his-47, his-6, pbs-3, his-12, his-51, his-11, snr-2, vha-9, sec-20,
chil-11, ran-1, vha-1, his-25, pab-1, cct-4, pas-5, Y19D2B.1, gbf-1, C37C3.2, his-38, his-32, cct-2, his-21, C46H11.2, E03H4.8, his-64, rab-7, dnc-1, his-34, vha-8, his-40, ints-1, fat-6, cct-1,
his-45, his-33, tba-4, hars-1, Y71H2AL.2, cap-1, nstp-10, pas-6, K08F9.3, F52C6.12, his-60, nrd-1, vha-17, rpt-3, his-5, vha-5, his-56, cdc-42, pbs-5, his-73, ostd-1, his-58, his-13, rmd-3, snr-5,
vtip-1, his-8, his-4, sna-3, his-44, vha-20, cht-6, dhc-1, cap-2, par-3, his-1, cct-5, unc-60, his-53, his-18, algn-11, rps-9, pkc-3, his-31, his-27, dlc-1, ist-1, hel-1, ced-10, vha-2,
his-19, dyci-1, rpl-22, his-62, ben-1, R04F11.2, exoc-8, sptl-1, ZC262.7, his-59, his-37, C27A2.12, pbo-1, rpl-11.2, rps-2, gldi-4, R13H9.6, dlk-1, vha-4, rpl-11.1, tbb-1, sek-3, snr-6, vha-10, par-6,
F10E7.9, his-57, par-5, vps-28, his-3, vha-15, rps-15A, C32D5.11, ntl-2.1, W03C9.5, F37B12.3, rfip-1, W09D10.5, his-39, his-55, his-29, his-69, flh-3, tba-1, spl-1, cogc-5, par-1, iars-1, npp-26, vha-12,
rpn-6.1, cni-1, mup-2, pod-2, gei-4, his-63, pbs-4, his-17, rpn-3, his-28, pars-1, rpl-10L, eif-2Bepsilon, hpo-19, let-92, gon-1, ykt-6, rpt-4, his-7, syx-18
